Organism: Drosophila melanogaster
Source: FlyEnrichr library GO Biological Process GeneRIF Predicted zscore
Set type: genes predicted for the term from their co-expression with genes already linked to it

Genes (83):
- 18w (18 wheeler)
- Dad (Daughters against dpp)
- fz2 (frizzled 2)
- rols (rolling pebbles)
- numb (numb)
- trn (tartan)
- Sema2b (Semaphorin 2b)
- pk (prickle)
- knk (knickkopf)
- grn (grain)
- robo2 (roundabout 2)
- PlexB (Plexin B)
- wg (wingless)
- sdk (sidekick)
- Toll-7 (Toll-7)
- emc (extra macrochaetae)
- grh (grainy head)
- stan (starry night)
- pyd (polychaetoid)
- zip (zipper)
- B-H1 (BarH1)
- Cad99C (Cadherin 99C)
- nkd (naked cuticle)
- bowl (brother of odd with entrails limited)
- Nrx-IV (Neurexin IV)
- Gli (Gliotactin)
- ci (cubitus interruptus)
- fw (furrowed)
- salm (spalt major)
- dally (division abnormally delayed)
- dlp (dally-like)
- en (engrailed)
- noc (no ocelli)
- drl (derailed)
- Wnt5 (Wnt oncogene analog 5)
- sinu (sinuous)
- ogre (optic ganglion reduced)
- ds (dachsous)
- hh (hedgehog)
- sano (serrano)
- kkv (krotzkopf verkehrt)
- ft (fat)
- Dll (Distal-less)
- Cip4 (Cdc42-interacting protein 4)
- hbs (hibris)
- Sxl (Sex lethal)
- tkv (thickveins)
- sli (slit)
- heph (hephaestus)
- Cap-H2 (Chromosome associated protein H2)
- esn (espinas)
- gukh (GUK-holder)
- mirr (mirror)
- Delta (delta)
- Inx2 (Innexin 2)
- tara (taranis)
- mew (multiple edematous wings)
- Nrg (Neuroglian)
- Cad96Ca (Cadherin 96Ca)
- elB (elbow B)
- TBPH (TAR DNA-binding protein-43 homolog)
- EcR (Ecdysone receptor)
- wnd (wallenda)
- Inx3 (Innexin 3)
- jing (jing)
- ab (abrupt)
- Tollo (tollo)
- vn (vein)
- Psi (P-element somatic inhibitor)
- ed (echinoid)
- shg (shotgun)
- Dlish (Dachs ligand with SH3s)
- fj (four-jointed)
- N (Notch)
- sas (stranded at second)
- AGO1 (Argonaute-1)
- Cirl (Calcium-independent receptor for alpha-latrotoxin)
- CtBP (C-terminal Binding Protein)
- hth (homothorax)
- Fas3 (Fasciclin 3)
- fng (fringe)
- ec (echinus)
- uif (uninflatable)

Gene list: membrane organization (GO:0061024)
